# RO15-4513

Organism: Homo sapiens
Source: DGIdb

Targets (6):
- GABRA1 (gamma-aminobutyric acid type A receptor subunit alpha1): modulator; GuideToPharmacology
- GABRA2 (gamma-aminobutyric acid type A receptor subunit alpha2): modulator; GuideToPharmacology
- GABRA3 (gamma-aminobutyric acid type A receptor subunit alpha3): modulator; GuideToPharmacology
- GABRA4 (gamma-aminobutyric acid type A receptor subunit alpha4): modulator; GuideToPharmacology
- GABRA5 (gamma-aminobutyric acid type A receptor subunit alpha5): modulator; GuideToPharmacology
- GABRA6 (gamma-aminobutyric acid type A receptor subunit alpha6): modulator; GuideToPharmacology
